Phenotype: optic nerve
Species: Drosophila melanogaster
Database: FlyBase phenotype annotations (phenotypic class, or the anatomical structure affected)
Description: Nerve that carries photoreceptor axons to the optic lobe.
Identifier: FBbt:00001956
Parent terms: is a nerve
Child terms with annotated genes: Bolwig nerve (24)

Genes whose perturbation gives this phenotype (4):
- aos (argos): aos<A254Δ5>; aos<A254Δ15>
- disco (disconnected): disco<ex-10> PMID:1901262; disco<ex-1> PMID:1901262; disco<ex-5> PMID:1901262; 2 more
- gl (glass): gl<60j> (larval stage) PMID:7781904
- LanA (Laminin A): LanA<25> PMID:8787736; LanA<81L> PMID:8787736; LanA<6-36> PMID:8787736; 2 more

Further genes annotated to more specific terms (22):
roam, alf, dock, pnt, rambl, anon-XII-F3, knax, Hsc70-4, oop, anon-VIII-E7, jok, Dscam1, anon-VII-C7, anon-II-E9, nate, sine, anon-VII-I8, anon-VI-C4, exd, hid, abs, pum
